# ABalpppaaa

Organism: Caenorhabditis elegans
Source: WormBase anatomy annotations

embryonic cell

Genes expressed here (3):
- egl-18 (Putative transcription factor egl-18): WBPaper00004833
- elt-6 (Transcription factor elt-6): WBPaper00004833
- hcp-3 (Histone H3-like centromeric protein hcp-3): uncertain, WBPaper00005281

Genes expressed here: WBPaper00040986 (6):
nhr-23, ceh-32, myrf-2, zip-8, ceh-41, cnd-1

Identifier: WBbt:0006165
Parent terms: is a embryonic cell
